RNA Polymerase III Transcription Initiation From Type 1 Promoter
Homo sapiens, Harmonizome dataset Reactome Pathways 2014

Link: http://www.reactome.org/PathwayBrowser/#/R-HSA-76061
Set type: pathway

Genes (27):
- BDP1 (BDP1 general transcription factor IIIB subunit)
- BRF1 (BRF1 general transcription factor IIIB subunit)
- CRCP (CGRP receptor component)
- GTF3A (general transcription factor IIIA)
- GTF3C1 (general transcription factor IIIC subunit 1)
- GTF3C2 (general transcription factor IIIC subunit 2)
- GTF3C3 (general transcription factor IIIC subunit 3)
- GTF3C4 (general transcription factor IIIC subunit 4)
- GTF3C5 (general transcription factor IIIC subunit 5)
- POLR1C (RNA polymerase I and III subunit C)
- POLR1D (RNA polymerase I and III subunit D)
- POLR2E (RNA polymerase II, I and III subunit E)
- POLR2F (RNA polymerase II, I and III subunit F)
- POLR2H (RNA polymerase II, I and III subunit H)
- POLR2K (RNA polymerase II, I and III subunit K)
- POLR2L (RNA polymerase II, I and III subunit L)
- POLR3A (RNA polymerase III subunit A)
- POLR3B (RNA polymerase III subunit B)
- POLR3C (RNA polymerase III subunit C)
- POLR3D (RNA polymerase III subunit D)
- POLR3E (RNA polymerase III subunit E)
- POLR3F (RNA polymerase III subunit F)
- POLR3G (RNA polymerase III subunit G)
- POLR3GL (RNA polymerase III subunit GL)
- POLR3H (RNA polymerase III subunit H)
- POLR3K (RNA polymerase III subunit K)
- TBP (TATA-box binding protein)
